Organism: Mus musculus
Source: miEAA, MNDR mature

microRNAs (1):
- mmu-miR-21a-5p

microRNA set: acute T cell leukemia
